# GOMF_ZINC_CHAPERONE_ACTIVITY

Organism: Homo sapiens
Source: MSigDB 2026.2.Hs, GO molecular function

zinc chaperone activity

Members (5):
- ZNG1A (Zn regulated GTPase metalloprotein activator 1A)
- ZNG1B (Zn regulated GTPase metalloprotein activator 1B)
- ZNG1C (Zn regulated GTPase metalloprotein activator 1C)
- ZNG1E (Zn regulated GTPase metalloprotein activator 1E)
- ZNG1F (Zn regulated GTPase metalloprotein activator 1F)

Exact source: GO:0140827
